leukocyte activation (GO:0045321)
Homo sapiens, miEAA, GO Annotations indirect mature

microRNAs (104):
- hsa-miR-485-5p
- hsa-miR-211-3p
- hsa-miR-433-3p
- hsa-miR-1279
- hsa-miR-1225-3p
- hsa-miR-379-5p
- hsa-miR-4500
- hsa-miR-4270
- hsa-miR-6884-5p
- hsa-miR-4295
- hsa-miR-19b-2-5p
- hsa-miR-19a-5p
- hsa-miR-98-5p
- hsa-miR-19b-1-5p
- hsa-miR-124-3p
- hsa-miR-1298-5p
- hsa-miR-6883-5p
- hsa-let-7i-5p
- hsa-miR-4441
- hsa-miR-4518
- hsa-miR-4769-3p
- hsa-miR-615-3p
- hsa-miR-193b-3p
- hsa-miR-3927-3p
- hsa-miR-1266-5p
- hsa-miR-33b-5p
- hsa-let-7g-5p
- hsa-miR-520d-5p
- hsa-miR-301a-3p
- hsa-miR-4727-5p
- hsa-miR-1294
- hsa-miR-664a-3p
- hsa-miR-3666
- hsa-miR-149-3p
- hsa-miR-524-5p
- hsa-miR-1-3p
- hsa-let-7e-5p
- hsa-miR-33a-5p
- hsa-miR-648
- hsa-miR-3188
- hsa-miR-218-5p
- hsa-miR-153-3p
- hsa-miR-6074
- hsa-miR-100-5p
- hsa-miR-6785-5p
- hsa-miR-18a-3p
- hsa-miR-557
- hsa-miR-155-5p
- hsa-miR-5584-5p
- hsa-miR-3680-3p
- hsa-miR-548ah-5p
- hsa-miR-6738-3p
- hsa-miR-3153
- hsa-miR-6754-5p
- hsa-miR-205-5p
- hsa-miR-93-5p
- hsa-miR-339-5p
- hsa-miR-6817-5p
- hsa-miR-125b-5p
- hsa-miR-4328
- hsa-miR-6800-5p
- hsa-miR-3609
- hsa-miR-10a-5p
- hsa-miR-4728-5p
- hsa-miR-130a-3p
- hsa-miR-3915
- hsa-miR-454-3p
- hsa-miR-4458
- hsa-miR-2467-5p
- hsa-miR-375-3p
- hsa-let-7a-5p
- hsa-miR-3928-3p
- hsa-miR-8060
- hsa-miR-130b-3p
- hsa-miR-7-5p
- hsa-miR-6831-5p
- hsa-miR-199a-5p
- hsa-miR-125a-5p
- hsa-miR-510-5p
- hsa-miR-759
- hsa-let-7f-5p
- hsa-miR-6733-5p
- hsa-miR-23b-3p
- hsa-miR-3975
- hsa-miR-670-3p
- hsa-miR-3529-5p
- hsa-miR-507
- hsa-miR-7154-5p
- hsa-miR-1203
- hsa-miR-202-3p
- hsa-miR-450b-5p
- hsa-miR-6805-5p
- hsa-miR-484
- hsa-let-7b-5p
- hsa-miR-5001-3p
- hsa-miR-301b-3p
- hsa-let-7d-5p
- hsa-let-7c-5p
- hsa-miR-4485-5p
- hsa-miR-6739-5p
- hsa-miR-544b
- hsa-miR-4710
- hsa-miR-6078
- hsa-miR-4649-3p
